GO term: positive regulation of mRNA metabolic process
Species: Xenopus laevis
Database: Gene Ontology annotations
Description: Any process that activates or increases the frequency, rate or extent of mRNA metabolic process.
Identifier: GO:1903313
Synonyms: positive regulation of mRNA metabolism; up regulation of mRNA metabolic process; up regulation of mRNA metabolism; up-regulation of mRNA metabolic process; up-regulation of mRNA metabolism; upregulation of mRNA metabolic process
Parent terms: is a positive regulation of RNA metabolic process; is a regulation of mRNA metabolic process
Regulates: positively regulates mRNA metabolic process
Child terms with annotated genes: positive regulation of mRNA processing (3); positive regulation of mRNA catabolic process (43)
Aspect: biological process
Evidence codes: IEA electronic annotation

Genes annotated directly (2):
- upf1.L (UPF1 regulator of nonsense transcripts homolog L homeolog): acts upstream of or within, IEA
- upf1.S (UPF1 regulator of nonsense transcripts homolog S homeolog): acts upstream of or within, IEA

Further genes annotated to more specific terms (46):
pan3.L, gtpbp1.S, zfp36l1.S, celf3.S, pan3.S, zfp36.L, fxr1.L, dcp1a.S, celf3.L, ythdf3.L, zfp36l2.L, ythdf2.S, pabpc1.L, fxr1.S, zfp36l2l.S, ago2.S, dcp1a.L, ythdf1.S, rbm24.L, ythdf2.L, ago2.L, tut7.L, dcp2.S, ythdf3.S, rc3h1.L,
cnot7.S, zfp36l2.S, dcp1b.S, dcp1b.L, ythdf1.L, fto.L, patl1.L, patl2.L, dcp2.L, zfp36l2.2.L, dcps.L, alkbh5.L, mettl16.L, mettl14.L, XB5726464.S, rbm24.S, pabpc1.S, rbmx.S, zfp36l1.L, dis3l2.L, dis3l2.S
